GO term: ATPase activator activity
Species: Saccharomyces cerevisiae S288C
Database: Gene Ontology annotations
Description: Binds to and increases the activity of an ATP hydrolysis activity.
Identifier: GO:0001671
Synonyms: ATPase stimulator activity
Parent terms: is a molecular function activator activity
Aspect: molecular function
Evidence codes: IBA biological aspect of ancestor; IDA direct assay; IEA electronic annotation; IMP mutant phenotype; ISS sequence or structural similarity

Genes annotated directly (23):
- AHA1 (Aha1p): enables, IDA (has input HSP82) PMID:12504007; IDA PMID:12604615; IEA; IBA
- APJ1 (Apj1p): enables, IDA PMID:23329686; IBA
- CDC39 (CCR4-NOT core subunit CDC39): enables, IDA (has input DHH1) PMID:27692063
- ESF2 (RNA-binding ATPase activator ESF2): enables, IDA PMID:16772403
- HCH1 (Hch1p): enables, IDA (has input HSP82) PMID:12504007; IEA; IBA
- HLJ1 (type I HSP40 co-chaperone HLJ1): enables, IDA PMID:15342786
- ISU1 (iron-binding protein ISU1): enables, IDA (has input SSQ1) PMID:12756240
- JAC1 (J-type chaperone JAC1): enables, IDA (has input SSQ1) PMID:12756240; IEA
- JJJ1 (Jjj1p): enables, IDA (has input SSA1) PMID:17242366
- MDJ1 (Mdj1p): enables, IDA PMID:9973563
- MDJ2 (Mdj2p): enables, IDA (has input SSC1) PMID:16027163; IBA; IEA
- PAM18 (Pam18p): enables, IMP PMID:14605210; IMP PMID:14638855; IDA (has input SSC1) PMID:16027163; IBA; 1 more
- RLP24 (ATPase-activating ribosome biosynthesis protein): enables, IDA PMID:23185031
- SCJ1 (Scj1p): enables, IBA
- SEC17 (alpha-soluble NSF attachment protein SEC17): enables, IDA PMID:10387016
- SPP2 (spliceosome ATPase-activating subunit SPP2): enables, IDA (has input PRP2) PMID:25561498
- TFB2 (TFIIH/NER complex subunit TFB2): enables, IEA
- TIF4631 (translation initiation factor eIF4G): enables, IDA (has input TIF1) PMID:18606994; IDA (has input TIF1) PMID:21062831; IDA (has input TIF1) PMID:24080224
- TIF4632 (translation initiation factor eIF4G): enables, ISS PMID:18606994; ISS PMID:21062831; ISS PMID:24080224
- VFA1 (Vfa1p): enables, IDA PMID:24567329; IBA
- VTA1 (Vta1p): enables, IDA (has input VPS4) PMID:16505166; IMP (has input VPS4) PMID:16505166; IDA (has input VPS4) PMID:16601096
- XDJ1 (Xdj1p): enables, IDA PMID:23329686; IBA; IEA
- YDJ1 (type I HSP40 co-chaperone YDJ1): enables, IDA PMID:1400408; IDA PMID:15342786; IBA; IEA
